Gene set: vorinostat
Species: Homo sapiens
Database: Harmonizome dataset CTD Gene-Chemical Interactions
Link: http://ctdbase.org/detail.go?type=chem&acc=C111237
Set type: chemical
Association: gene-chemical associations by manual literature curation
Measurement: association by literature curation

Genes (232):
BMF, EP300, EIF2AK3, IL1B, ABL1, FASLG, RCN1, LDHB, PRDX5, RAD50, KLK3, CFLAR, BCL2A1, PMVK, MAPK14, HSPA9, HDAC3, HDAC6, HSPA8, MAP1LC3B, EIF2A, CCNB1, ANXA6, TXN, RIPK1,
CASP4, ATM, SOD2, BAK1, BCL2, TXNDC12, TUSC2, ECH1, AR, PSMB4, HSP90B1, PMAIP1, STIP1, MAPK3, ANXA7, BCL2L1, NDUFS8, MAPK1, ATG12, XRCC5, DNAJB11, ACTA2, TRAP1, H2AX, RPS6,
MAP2K1, MAPK8, BBC3, HSP90AA1, HTRA2, MCL1, HDAC7, ATG5, HSPA4, TALDO1, SUMO1, ARHGDIB, SDHA, CDKN1B, RAF1, ERBB2, FBP1, FADD, CASP2, BCR, JUN, CHUK, CYCS, ESR1, ADA,
UBE2I, ADK, ELAVL1, CREBBP, STMN1, SP3, HSP90AB2P, PRKDC, TRAPPC3, BCL2L11, RELA, MYB, BAD, CDKN2B, PRDX6, CDKN1C, EGF, HSPA5, ANXA3, NQO2, DIABLO, TRAF2, TYMS, SET, CYP1A1,
AKT1, CDKN1A, TSC2, EIF5A, PDCD5, PEBP1, CLIC4, RPL12, CASP9, S100A9, RPSA, STRAP, CASP7, HDAC1, TRAF1, MAPK10, GMFB, XRCC6, PXN, MTOR, UFC1, FAS, IKBKG, PARP1, CXCR4,
YWHAE, SMPD1, IDH3A, TXNL1, SP1, ADI1, RHOA, COX5B, SCRN1, ABCG2, PRDX1, VAT1, PSMB1, IL18, CDKN2D, ITGB1, CASP3, MYBL2, TNFRSF10A, BIRC5, BRCA1, RAD51, GSTP1, RANBP1, TRAPPC4,
PTGES3, BAX, GRN, VCP, TIMP2, CASP8, NFKBIA, MMP9, AIFM1, RCN2, BIRC2, TP53, FAH, BIRC3, TXNDC17, KRT18, NFKB1, PML, STUB1, CBX3, BLVRB, BECN1, LASP1, MMP2, HIF1A,
CDK4, ICAM1, CTNNB1, DAXX, HDAC2, ACP1, ALOX15, CALR, HSP90AB1, TRADD, TNFRSF1A, UQCRC2, ATG7, BCL2L2, EGFR, CNPY2, PPIA, NUDT5, UGT1A1, IL6, ENO1, PRDX4, LTA4H, CXCL8, IKBKB,
CDK1, TNFSF10, CHMP4B, HSPB1, SP100, OAT, CTSD, MYC, PARK7, CNBP, CRKL, RAB11B, XIAP, TNF, HPCAL1, CAPG, RB1, PRDX3, TNFRSF10B, RRAS, H3-4, TPMT, PSMB2, CBX5, ETFA,
CCND1, CCNA2, VEGFA, BID, CASP12, PTGS2, NCOR2
